# rRNA (pseudouridine-N3-)-methyltransferase activity

Organism: Escherichia coli K-12
Source: Gene Ontology annotations
Aspect: molecular function
Evidence codes: IBA biological aspect of ancestor; IDA direct assay; IEA electronic annotation; IMP mutant phenotype

Catalysis of the reaction: S-adenosyl-L-methionine + rRNA = S-adenosyl-L-homocysteine + rRNA containing N3-methylpseudouridine.

Genes annotated directly (1):
- rlmH (23S rRNA m(3)psi1915 methyltransferase): enables, IMP PMID:18755835; IDA PMID:18755836; IBA; IEA

Identifier: GO:0070038
Parent terms: is a rRNA (pseudouridine) methyltransferase activity
